Organism: Mus musculus
Source: MSigDB 2026.2.Mm, Mammalian Phenotype Ontology

Members (11):
Adam17 Cyp26b1 Efnb2 Egfr Egr2 Hbegf Hras Idua Ntrk3 Smad6 Zfpm2

Set: MP_ENLARGED_SEMILUNAR_VALVE
an increase in the total area occupied by either one or both of the semilunar valves
Exact source: MP:0031580
